Organism: Homo sapiens
Source: Enrichr library BioPlanet 2019
Set type: genes taking part in a curated pathway
Resource: https://tripod.nih.gov/bioplanet/

Genes (9):
CD44, ITGA4, ITGB1, ITGB7, MADCAM1, PTK2, PXN, RHOA, VCAM1

Set: Alpha-4 beta-7 integrin signaling
